Gene set: nucleobase-containing compound metabolic process (part 2 of 2)
Species: Homo sapiens
Database: Harmonizome dataset GO Biological Process Annotations 2015
Description: Any cellular metabolic process involving nucleobases, nucleosides, nucleotides and nucleic acids. (Gene Ontology, GO_0006139)
Link: http://amigo.geneontology.org/amigo/term/GO:0006139
Set type: biological process

Genes, continued:
HOXD13, CMTR2, LPXN, GTF2IRD2, FOXI3, ZNF300, C5AR1, ITGB3BP, TFCP2, MAP2K6, ZNF521, NUDT3, RPL13, HORMAD1, ZNF500, UBE2B, SREK1IP1, RNASEH2B, MED12L, COMMD9, NEUROD6, SP2, EIF4A2, KDM5B, GPER1,
ACIN1, USP28, SLC2A4RG, ZNF221, MED15, ZBTB45, NOTCH1, HOXB2, RAD54L, RNASEH2A, ADAD2, CREB3L3, DEDD, PRPS1L1, CHD2, MT-CO1, BTK, PUS7, GSK3A, FOXN4, SSX7, DUX1, CCNL1, RPL38, ZBTB2,
CTBP1, FARSB, DDX51, HNRNPH3, ZNF677, BHLHA15, DMC1, TYW1B, KAT6A, NSMCE1, ARID1A, GMEB2, ZNF808, TBR1, ELP2, ZBTB9, ATP5PF, PRDM1, MAFG, CAMTA2, VPS36, MED20, POLD3, AP5S1, SNF8,
DCTD, PAXX, ILF3, TRMT1L, STAT5B, FRYL, ICE2, INSM2, PHRF1, NHLH2, ZNF547, AK6, ZNF141, IMPDH1, WDHD1, NOCT, SOX17, HMGCR, FUT8, ALDOA, ZNF883, HOMEZ, SNRNP27, CITED2, RRP1B,
RAD54B, MGMT, CSDC2, ZNF419, ATP5MC3, SCAND3, THOC5, QARS, PCGF6, ZNF180, DIS3L, CREB3L1, RPL35A, ZNF597, ZNF541, LIN9, EIF4E, RNF111, CAND2, CROT, ZNF660, FOXE3, PHF13, FOXR1, ZNF681,
BRMS1L, CCNC, PRPF19, KLF15, TARDBP, RPL23A, HOXD1, PATZ1, MYEF2, RPAP1, ZNF143, PIR, LPIN1, RPA2, GTF2H4, CAVIN4, GLRX, ST18, FAM120B, BRF1, GEMIN5, DHX34, NR0B1, MYT1L, SS18L1,
ZNF479, POP7, INTS3, RPL26, ZNF846, SRSF11, ZSCAN5B, SSRP1, PTCD2, ZFPM1, ZNF208, TBL1Y, TGIF2LY, ZFX, NMNAT1, RRP1, ZNF331, SP1, WDR77, FGFR1, ATP5MGL, YEATS4, ELOF1, NUP210, ZCRB1,
RPS15A, ZNF805, MYB, ZNF629, NOP56, ZNF408, NFKB1, NR4A2, ZSCAN29, GLIS2, RBM11, MED8, TEX11, MTERF4, CIART, TRUB2, MSX1, HNRNPR, AIRE, STAT3, NUDT4, RPS28, NSMCE3, SUPT6H, AEN,
KDM5A, THRB, SLC25A25, RPLP2, TP63, FOXN1, WDR46, ZNF454, ELAC2, CHEK2, ZKSCAN2, RPS16, PRIM2, POLI, SLC29A2, CDC73, GRHL3, ZBTB18, HOXB5, LOXL2, MCM6, CHD9, EAF1, SND1, RPS21,
TCF7, GFUS, UVSSA, NASP, TDRD9, TBL1XR1, DGCR8, ZNF445, ZNF33A, ZSCAN25, FOXB1, RPS19, AQP1, ZNF710, SIM2, BTF3, CRTC1, SART3, ZHX2, RHNO1, ZBTB7B, DDX1, COL4A2, NCAPH, POLE4,
PSPC1, TFAP2C, ZBTB22, ZNF398, DPRX, ZFP64, ZNF48, CITED4, MEIS1, IFI16, PDE8A, LRIF1, HNF4G, ADARB2, KMT2A, CCNE2, SNRPN, PRKAA1, HIVEP3, ETV3L, METTL2A, ADM, UTP15, NRIP1, PDE12,
NADK2, ZNF394, ZNF793, TAOK3, HNRNPD, HMGA2, PBX2, PPA2, DHX40, LAGE3, POU4F1, TRRAP, ZNF700, KARS1, NAF1, RPL31, NKX3-1, SALL3, RPL29, RPL7A, SUPT4H1, SBDS, OLIG3, AQR, SAMD4B,
WTIP, ZSCAN31, TCF21, FOXN3, ADAT2, ZNF326, NUP160, EFTUD2, MNX1, RPA3, DLG2, FOXQ1, RPEL1, CDK5RAP1, BACH2, TLE3, GEMIN4, NUP58, POLL, RPL14, SRSF3, ZNF8, NR2C1, ZFP36L2, CDX4,
BARX1, ZNF136, ZNF195, AARS1, ELOB, IRF3, RPL4, PHTF2, ERG, ERCC6L2, TPR, SLC30A9, PHF19, RAE1, SLC35B2, IWS1, ZNF552, MAT2B, ERCC3, ZNF69, MCM10, RDM1, MIER1, IRF2BP1, PDPK1,
EGR2, DLX5, CHTF18, TENM1, ZNF223, RBPJ, TP73, ZNF578, GUCY1A2, ALDOB, ERI1, TALDO1, ZNF124, CAD, TRIB3, NFE2L2, ZNF391, ZNF716, EID1, ZNF234, GDA, SEM1, ZNF764, ZNF580, ZNF582,
APOBEC3F, MLXIPL, ATXN3, SOX11, SIM1, ZNF418, NMI, SULT4A1, SF1, STAT6, DNAJB11, KLF4, NKRF, NACC2, NKX6-3, ZBTB1, TAF8, TRMT44, POLD2, PLAGL2, BCLAF1, RPL27A, FOXL2, SFR1, ZBTB25,
MYRF, TPMT, KLF13, ZNF749, AHR, SSX1, ARHGAP35, MSH3, ZNF354A, EGF, SLTM, CARF, SNRNP40, RP9, SAP30L, BIRC2, MCCC2, SULT1A1, ZNF275, NKX2-5, PAX3, ZNF415, UCK1, NFYB, TEAD4,
GTF2F1, ELP6, USF2, SULT1C2, POU6F2, ZKSCAN7, KLF7, BARD1, KLF6, RMI1, COMMD10, FANCA, ZNF33B, SNU13, PMS1, RBM22, EREG, ATP5F1E, REC114, LUC7L3, MED7, ZNF215, ITGB1BP1, SKOR1, COPS2,
EFCAB6, NCOA3, HOXB3, FKBP6, RTCA, ZNF564, MRM1, PTGIS, KANK1, SRSF1, SMC4, ZNF615, ENTPD4, JUND, SOX9, CSRNP1, HOXA5, IARS1, CCN2, HNRNPDL, DPF3, SPIC, TOP2A, ZNF621, EXOSC4,
MED31, ZNF519, KDM4D, GPBP1L1, PPP2R2A, TUT1, ZNF800, ATXN7, ZNF473, MEPCE, POLE, NT5C1A, SPATA24, DPPA2, INTS2, ZBTB14, APIP, LIN52, MED4, BAZ2A, ZNF668, NANOS2, NEDD4L, NEUROD2, PTGS2,
TP53, RMI2, QKI, TRIP11, SUPT5H, PHF12, NOTCH4, MAFB, POU2F1, NACA, ARID3B, TRMT5, ZKSCAN8, CARM1, TBL1X, LSM7, MCMDC2, MCM2, BMPR1A, BCL11B, PDE5A, KDM4E, ZSCAN2, ZNF423, FOXP4,
CWC22, TCF12, ZFP2, U2AF2, CPSF1, SHOX, TCP10L, ELL2, TCEANC, MXI1, ZNF334, HMX1, XBP1, SIN3A, HES7, NR2F2, SMAD2, MRM2, TARS1, DHX15, PRDM14, ZNF772, NR2C2AP, ZNF148, RPP40,
ZNF789, KYNU, CHRAC1, DLG3, RBMX, MZF1, ZNF599, ARID1B, ERN1, ZNF627, SSX3, ZNF347, RPL21, RNF14, DEPDC1, CEBPA, ZNF534, METTL14, HDAC8, TAF5L, TXNIP, ZNF235, NAP1L1, PDE3A, SRF,
GCM1, RECQL5, ZNF780B, SPIB, ZNF518A, SNRPB2, KHDRBS1, ZNF836, FARS2, VARS2, GUCY2C, PCF11, ESR2, PDE6A, ELK1, REXO1, PHOX2B, GARS1, TYMP, DTD1, PAX5, MIER3, GMPPB, ZNF829, MAPK13,
NR3C2, TNP1, PRPF4, TBX5, RBM15B, PRPF38B, EWSR1, CMPK2, HOXD9, ZNF292, TRUB1, CBX8, PER3, SPO11, MAML2, MAK, BUD23, NUP88, HERC2, ZNF726, RBBP5, CCNE1, PGR, STAT5A, ZNF85,
ELOA2, ADAD1, ZNF763, GART, PHOX2A, CSTF2, EEF1D, KDM3B, MAML3, NUP43, GNE, OTUB1, ZNF18, CIPC, ZNF708, SWSAP1, CTPS1, OGDH, CBX2, LHX1, DCTPP1, ERN2, ATP1B4, ZNF14, SEC14L2,
PUSL1, MBD3, SRSF9, IVNS1ABP, ZBTB4, ZNF174, MYT1, PMM2, ZNF543, TCFL5, RNASE1, PHF21A, CACNB4, USP1, ZNF212, ZNF676, GEMIN6, ZNF236, NR1D1, TFAP4, PPP1R1B, PPARGC1B, HIVEP2, ZNF286B, CREM,
PREB, UBE2N, ZNF12, CAVIN1, JAZF1, GAR1, RNASE6, AK3, PURA, DDX39B, AK2, CDKAL1, ZNF267, FEZF1, GIN1, CDK13, EXOG, ZFHX2, ADCY7, RPS2, TENT4B, AFF3, VEZF1, THOC2, HES3,
AICDA, ENDOD1, CNBP, ZNF593, POLR3H, PDCD7, RNASE4, MSGN1, POLR3GL, ZNF217, SATB1, RPS13, BHLHE23, ZBTB6, NFYA, HNRNPA2B1, ZNF239, PML, ADAR, SRFBP1, CNOT6, PPARGC1A, ZFP14, DMRTA1, RING1,
TCERG1, NR4A1, ZRANB3, ZNF3, KLF3, SLX4, SETD7, SP5, ZNF25, IL33, CIDEA, CHURC1, SIX4, ZBTB38, ORC3, TDRD12, HMG20A, RBM23, ZSCAN32, ZNF774, CTU2, EBF2, TWNK, ZNF572, SLU7,
DROSHA, ATP5MG, ZNF556, PSIP1, NOTCH3, ZNF384, ZNF778, POLR1D, L3MBTL3, ZNF777, SMARCA1, DHX37, ZFP69B, BIRC5, FOSL1, MEAF6, MED17, TAF9, ZNF260, OSGEPL1, CYCS, SNRPA, EIF4A3, RBPMS, RFC2,
IGF1, LIMD1, ZBTB20, RPL9, DERA, CRY1, EIF4G1, ING4, CRX, INSM1, SOX3, DCLRE1A, ADSS1, TSEN34, IARS2, NUP107, UBR5, ZNF746, ZBTB8B, FBXO6, RFX1, PNRC1, CEBPB, NIPSNAP2, LSM6,
LMO3, CDK7, SNRNP200, DNPH1, ICE1, ZNF287, SRRT, ELF2, EXD1, ZNF24, RPL27, ZNF442, MBTD1, PCNA, SNUPN, ZNF71, DARS2, CSTF2T, ZNF679, RNASE8, ACTR8, MTHFD1, ZNF614, RCOR3, NCOA1,
NABP2, ZNF430, TSC22D1, CDK2, ZIK1, LSM1, FOXL1, FOXH1, L3MBTL1, FTO, RPL28, ZMAT5, HMGB2, RBPJL, ZFP3, CTNS, ZNF273, MT-ATP6, ASF1A, HNRNPH2, AHCYL1, ZNF714, HBP1, TXN, TRIM27,
ZNF358, PYM1, NUPR1, DKC1, ZNF43, GTF3C4, TADA3, UBE2NL, XRCC5, PPP5C, ZNF510, ZBTB11, PRMT7, GPBP1, ATP5F1A, VGLL2, DARS1, SF3A2, TRIM24, UBE2T, ZNF354C, ZGPAT, HOXA4, VPS72, MIXL1,
SNW1, POLR2C, TCEAL1, DPY30, IDH3B, GPX1, SFPQ, RAD51B, AKAP8, TAF6L, HLTF, POLQ, FLNA, MBD3L1, SOX14, PTTG1, ZNF98, THAP9, LEF1, ZNF232, USP22, ADCY3, MBD1, INTS9, CLSPN,
CASP3, ZNF189, UTP6, PDE1A, TSPYL2, MYF5, ZNF865, SUV39H2, BATF, KDM2B, ZNF705A, ID1, NUP93, MED27, FARSA, RBM20, DCP2, HOXB1, WBP4, ZHX3, ZNF142, ZNF469, HNRNPU, KLF16, PPIL1,
SOX12, BHLHA9, TLE1, PIAS3, TRA2B, ARGLU1, RNMT, SULT2A1, TRIP13, EP300, RAD51C, STRA13, RUNX3, NIFK, CHCHD3, PRDM2, ME1, FOXJ3, CRTC2, ATOH1, ATP7A, SRCAP, YARS1, NME5, CTCF,
COMMD1, ZNF641, UNG, ZNF57, PRM1, ZNF10, RPL36A, APEX1, NUDT12, RARA, TBX15, LMX1A, PHF3, NACC1, TRMT6, SATB2, SNAI3, NEUROG1, TRMT61B, MEOX1, FOXA2, ENPP3, KCTD13, RNF8, MEN1,
SRSF6, SCML1, RPP38, ZNF528, HOXA9, E4F1, RYBP, GFI1B, SNRPG, RUVBL1, ZNF816, ZBTB35, KLF12, RUNX2, HMGN5, ZNF607, TATDN3, HOXB9, ASCC2, NCAPD2, SLC28A1, TRIP6, TBX21, RNASEH1, ATR,
SPATA22, NFATC1, MAPK12, TGS1, SNAPC2, XRN2, HES1, ATXN2, PABPN1, RPL10A, HOXA11, DDX41, NT5E, FOXI2, ZNF214, FOXM1, POLR3C, MACROD1, TRNT1, GMNC, RAMP2, TCEAL7, SSB, ZNF107, ERI3,
ZNF496, ATF1, BABAM2, PSME4, DUS1L, FLI1, UTP14A, SLC26A1, CHD1L, BCCIP, HOXB6, HSF5, NAMPT, INTS10, ZNF184, PDE7B, ADNP2, TRIM37, RPL15, NKX3-2, CSRNP3, NCOA2, PTH, QRSL1, ZXDA,
CTR9, DEK, SOX8, MPI, ATP5PO, NCAPG2, LHX8, TAF6, DUXA, MYOCD, RPS17, KPNA1, ZFP82, SRBD1, MTA1, KDM2A, THRA, HLX, QTRT1, FOXC1, ZNF7, DCANP1, AFF4, LYL1, PANK1,
ZNF425, GATC, NPPA, PRDM10, ZNF512, ADAT3, NME8, POLB, BANP, MAFF, H2AX, ZNF850, ORC5, ETS2, YY1, POLR1H, PARP15, RPL23, ZNF696, SSU72, LIG1, GTF2H3, HMX3, RFK, CYB5R4,
RAMAC, TRIM29, HIPK1, TSC22D4, ATG7, RAG1, ZNF101, PPP1R8, SRPK2, ID2, E2F2, RBM10, ACTL6B, POU3F3, SRPK1, PAIP1, PAPSS2, INTS1, GSPT2, TSHZ1, CLASRP, FDXACB1, DPYSL4, TSEN15, DCXR,
ATF6, HNRNPUL1, ADRA1D, USP16, INIP, ASIP, SUPT3H, FMO2, SULT1B1, DMRT1, H1-7, MNAT1, GSK3B, MBNL3, NMRK1, NR0B2, ENPP1, ZNF318, SREBF1, MTHFR, BACH1, MYBBP1A, SULT1C4, GLYR1, KMT2B,
NPAS2, ASXL3, MSX2, DMAC2L, MYCBP2, TYW5, UPP2, SMARCC2, PCBP3, ZNF140, VAX2, TYW2, RIOX1, NSD3, TRNP1, RBM8A, ZC3H12C, CUL4A, METTL25B, UHRF1, FBL, GINS3, DNTTIP2, EXOSC7, CNOT8,
GABPB1, HIVEP1, ZNF497, ZNF83, TCIRG1, H1-0, RAD23B, POLG, NFKBIB, ZNF117, PAPSS1, TONSL, FIZ1, YAP1, RBBP7, MYBL2, DHX33, PRPS1, TOP3A, RPS23, GFI1, DCP1B, PPP1R10, ZNF646, MDH2,
ERI2, SPZ1, NFATC2, IKZF5, ZBTB39, NOBOX, FOXD4, DDX4, SRRM4, AJUBA, DSCC1, ZNF197, FOXI1, ZNF404, NKX2-6, TAF1B, SCRT1, HNRNPA1L2, POLN, DDB1, DTL, MTFMT, TAF11, KPNA2, ZNF512B,
APLP1, CEBPD, MCM3AP, ZNF875, ZFP1, CHD6, BATF2, ZBTB42, CCDC59, NOL6, IKZF3, FANCC, PRKCB, UQCRC2, KLF10, OAS2, HUS1, NT5C3A, HSD17B10, ZNF790, ZNF782, ZNF335, ATP6V1B2, MXD3, RAD50,
PES1, ELP4, FOXO3, RPL12, PMM1, HOXA13, RPL30, SF3A1, PDE4C, ZNF671, MYNN, MED25, FYRD1, ZNF594, ZNF280C, AHCYL2, RORA, ZNF296, KCNQ1, MED29, MECP2, ZNF132, MTREX, MLXIP, CHAF1A,
POU2F2, ZNF316, NUP205, ZNF558, HOXC11, SMAD1, GSX2, ADA2, DMBX1, ZNF397, CEBPZ, THRSP, COMMD4, SF3B5, CTCFL, TFDP1, MBNL1, NPM1, GUCA2B, ERBB4, ZNF44, VGLL1, ALX4, ZNF165, ZBED6,
NUDT21, BRD4, CTPS2, NBN, TFB1M, MRTFB, ZNF432, NOC4L, RPAIN, NAT14, HARBI1, ZEB1, ZNF721, ZFP30, SCYL1, RNF10, GATAD2A, PQBP1, EHMT2, ZBTB10, ZSCAN16, SIRT1, UBP1, NABP1, ZNF446,
ATG5, ZNF765, ZNF250, CTNNBL1, TBX1, RBFOX3, UMPS, RTCB, BHLHE22, ELOC, UTP14C, ZNF337, HEMK1, C1QBP, RBFOX1, MAT2A, DIRAS3, SCAI, ZNF416, PPP2R1A, NEIL3, SMAD5, RBM38, DENND4A, PUS3,
LSM10, IRF5, BARX2, TCF25, RPL19, RPUSD2, FRG1, CDC6, OVOL2, DIMT1, CBX3, ALX3, GINS2, DNASE1L2, ZFP42, ZIC3, MTOR, FAAP20, PTBP3, UPF3B, USF1, TGIF2LX, CDK8, LOC81691, NUP188,
DDX20, ZNF75A, UGGT1, EME2, ZNF362, RPLP1, ZNF257, ZNF277, ZNF555, FANCE, TAL2, NUP37, RPL3L, GMPR, ZNF585B, USP49, ZNF784, MSH4, SALL1, ASPDH, EDF1, LHX2, METTL16, RUVBL2, ZFHX3,
HOXA6, HEXIM2, RBM4, ZNF620, NADSYN1, TSHZ3, DPM1, POLR2D, NFIA, DEAF1, ZNF222, FCF1, DNAJC2, DFFA, MCM3, HTATSF1, NCOA4, FAM170A, KDM3A, ZNF616, KCTD1, COMMD2, ZC3H12B, ZNF324B, MCM9,
RFC5, GUCY1A1, SCAF1, IRF6, SOX21, SMAD3, IRX3, HOXB8, CRCP, CNOT10, SNRPB, ZNF585A, LAS1L, ADCY9, NEIL1, UTP11, YTHDC2, RPIA, PDE11A, SERTAD1, SRSF2, SOX15, CPSF6, POLM, PTOV1,
PGD, RBM3, ELF1, FOXK2, TTC5, KMO, HMX2, ZNF219, TEAD3, WDR3, FOSL2, UPF3A, EOMES, HNRNPK, UPRT, ONECUT1, MLLT10, RAD9B, ACOT7, ALX1, HELZ2, ZNF557, PUS1, KDM8, DCAKD,
ATP5F1D, ZNF766, KCNAB2, SOX18, ZNF689, ZFP90, NPAT, NME7, PHF1, ZNF623, KLF9, ZNF576, LSM8, ZNF891, NCOR2, DPYSL5, CIITA, CSDE1, ZNF253, GALT, TYW1, CDT1, ZNF527, PBX1, PAN3,
NCOA7, POLR1C, TXNL4A, MSH2, TWIST1, U2SURP, SALL2, ZNF579, ATXN3L, DHX57, IRF2, CHD3, ZNF341, ZNF382, NEUROD4, AXIN1, TSEN54, ABL1, METTL1, MMS22L, RPS3, ZNF462, TBX2, ZRANB2, ZNF575,
TRIM28, EBF4, CTU1, TRMT1, POLR1G, AIFM1, KMT5C, WDR33, ZNF581, HNRNPA0, PRIM1, JMJD6, FHIT, SSBP1, ZSCAN30, PARP9, EIF4A1, ATP6V1B1, NHP2, PKLR, IRAK1BP1, ATF7IP, ABLIM3, NR5A2, LIN54,
TOP1, POT1, RNASE3, ATP6V0A2, PPIH, OTP, CSNK1D, SLC26A2, ZNF662, MACC1, MLX, HELQ, EZH2, SOX5, ZNF845, UGGT2, TAF1D, ZNF653, TCEAL5, LARP6, CDK9, HNRNPA1, ACTR5, DDX46, ABRAXAS1,
KRABD2, POP1, CELF6, ZNF213, ZNF813, POLR1F, NPR2, PANK3, CCNT1, AK8, ZNF536, BRMS1, MSH6, WDR36, ZBTB8A, MTA2, TRMT2A, PAPOLB, TXLNG, PBRM1, PPARA, CAMTA1, DXO, PCBP2, ENTPD3,
FOS, ZNF786, MTERF2, PFAS, TINF2, NOP58, CPEB1, LMO2, RRM1, HDGF, POLE2, AARS2, ZBTB48, TGDS, REC8, GADD45A, TUT4, TEAD2, MAPDA, RFX8, ZNF225, FOXE1, RPS5, BCL3, ISG20L2,
ZNF81, HOXA2, ESRP2, ANP32A, TSEN2, PAF1, XRCC1, GCM2, ZNF570, POLR2M, ZNF90, NEXMIF, SYF2, POLH, ZSCAN22, LSM5, GATA6, HAND2, LARS2, ATF7, HNRNPF, CREB3, CASZ1, ZNF319, GMPR2,
APEX2, ASCL3, FOSB, PADI4, NKX2-1, PHB1, DTX3L, CDC25A, ZNF160, DDX3X, ZNF821, AGO1, RTEL1, DNASE1L1, TAF10, LIG3, CSNK2A1, IGF2, RNASEL, POLR1B, SUPT16H, MAEL, EDC4, ELP5, ZNF812P,
HNRNPA3, NR1H2, ZBTB21, ZBTB37, MED10, CHD8, RECQL4, PIWIL2, ZNF567, ZNF628, MLYCD, HMBOX1, SUPT7L, GCK, NPM3, DDB2, ATP5PB, SP100, TBP, PDE8B, CREB5, MPP1, BARHL2, CHD1, HARS1,
ADCYAP1, RAD18, RPL8, ZNF263, MED18, ID3, BCAS2, POU6F1, NR5A1, TRAF7, ZNF280B, SKI, FIP1L1, AK9, BNC1, ZNF844, RNGTT, DBF4, ZNF490, BRD9, PIAS1, SOX7, NKX2-8, USP10, ZBTB32,
CC2D1A, ETV5, CARS1, HOXC12, PHAX, ZNF610, SNRPE, GTF2A1L, MAGOH, VAX1, RAD9A, AK5, TREX1, COASY, SIRT7, TMEM18, MCMBP, IRF1, MPHOSPH10, VOPP1, ADORA2A, ALKBH3, TMF1, SERTAD2, POLR2F,
ASH2L, SERPINE1, PAICS, RPA1, RPP25, ZNF302, FLII, RARG, SCAF8, CTDP1, DHX8, QPRT, PER1, MED9, ADCY5, TAF12, KLF2, ASTE1, ACTL6A, CWC27, ZNF285, IFT57, TDRD1, ZNF484, RTF1,
MAGI3, OCLN, EXOSC2, STUB1, SLC35B3, BMPR2, NSA2, CIB1, GLI2, PLRG1, UBE2V2, SF3B1, ZFYVE26, DPPA4, MEIS2, DTYMK, FPGS, MCM7, HIRA, BRDT, USP39, CASP8AP2, MAZ, MBNL2, RAD51AP1,
ZFP36L1, UBE2D1, RPS14, ZNF483, ZIC1, CLOCK, TYMS, EEPD1, RXRB, NHEJ1, PCK2, DRGX, NSMCE2, RPL13A, FBH1, IRX5, ENDOV, PARS2, MTRR, MND1, JUN, ACHE, XRCC6, ATIC, EXOSC8,
MNDA, ZNF157, BRCA2, HTR2C, NSMCE4A, PRKDC, RPL6, ECD, GBX2, HNF1B, NCBP1, ZNF549, POLR2H, ZNF655, TDRD5, ATXN1L, ZNF630, EAF2, SARNP, ZNF320, TCEAL8, SALL4, MGME1, BYSL, TCF4,
UPF1, KIN, SUV39H1, LPIN2, MAMSTR, NR2F1, SF3B6, NUP62, BAHD1, EXTL2, TP53INP2, TERF1, ENTPD1, EME1, RBMY1B, SPDEF, JADE1, LDB1, NRIP2, ZSCAN1, CCDC85B, TSNAX, ZNF787, SRSF4, CDA,
RNASEK, GTF3C2, SMYD2, PRKAG2, ZNF396, ATP5F1B, ZFPM2, ZNF467, ZNF154, ZBTB26, ZNF507, TCEAL3, SNAPC3, NFX1, TCF19, ATP5MF, ORC2, NELFE, SYMPK, RNPS1, NUDT16, WARS1, TARS3, ATF5, CELF4,
SIX5, MAGOHB, USP47, MAPK11, DCAF1, GSR, BHLHE40, MEOX2, OLIG1, RAD23A, ZNF670, ADCY6, NLK, UTP23, SMC3, PRDM5, KAT2A, ZFHX4, RPL18A, EZH1, NUDT18, SCML2, GTF2A2, ZNF138, ZNF276,
ATP5ME, ZNF551, ISX, RPL10, PRDM12, ZNF345, PNRC2, GTF3C5, CD2BP2, PKN1, B4GALNT2, KAT7, ZNF28, SNIP1, GTF3A, EPRS1, FERD3L, CHRNA4, RAD52, TRMT11, PSMC5, DHX9, MCIDAS, ZFP37, ZNF92,
TCF3, NUDT2, COMMD7, ZBTB24, ZNF571, ZNF727, ESR1, SPOCD1, POLR1A, MAD2L2, MED16, DVL1, CUL4B, CHCHD10, RB1CC1, TP53RK, BLM, ENDOG, NPAS3, ZNF492, APOBEC3C, SAP130, TFAP2B, TFDP3, RFXANK,
SPEN, SGF29, ESF1, PRDM15, TEFM, SNAI2, PANK2, WDR83, GUCY2F, EIF4B, FUBP1, TP53INP1, EPC1, ZNF692, ZNF224, HUWE1, PNPT1, TRMT61A, ZFY, TRAPPC2, HINFP, ZNF32
